Organism: Homo sapiens
Source: GenCC gene-disease validity submissions

Genes (1):
- NSD2 (nuclear receptor binding SET domain protein 2): definitive (autosomal dominant, Ambry Genetics); strong (autosomal dominant, Labcorp Genetics (formerly Invitae)) PMID:26633542 PMID:28600779; strong (autosomal dominant, G2P); supportive (autosomal dominant, Orphanet) PMID:33941880

Disease: Rauch-Steindl syndrome
Identifier: MONDO:0859219
